Ataxia
Homo sapiens, Harmonizome dataset DisGeNET Gene-Phenotype Associations

Link: https://www.disgenet.org/browser/0/1/0/C0750937
Set type: phenotype
Association: gene-phenotype associations curated from genetic association studies
Measurement: genetic association by data aggregation from genome-wide association and other genetic association studies

Genes (882):
AAAS, AARS1, AARS2, ABCA2, ABCA5, ABCA7, ABCB7, ABCC8, ABCD1, ABHD12, ABHD5, ACADM, ACAT1, ACD, ACHE, ACO2, ACR, ACTB, ACTL6B, ADA2, ADCY5, ADGRB3, ADGRG1, ADGRV1, ADPRS,
AFG3L2, AFP, AGRN, AHI1, AHSA1, AIFM1, AIMP2, AKT1, ALAS2, ALDH5A1, ALG11, ALG6, ALK, ANK1, ANKRD1, ANO10, ANO3, ANOS1, AP2M1, AP3B2, AP5Z1, APC, APOB, APP, APTX,
AR, ARCN1, ARHGEF2, ARL13B, ARL3, ARMC9, ARMH1, ARSA, ARSG, ARSH, ARV1, ASL, ASPNAT, ASS1, ATAD1, ATAD3A, ATCAY, ATG5, ATM, ATN1, ATP13A2, ATP1A2, ATP1A3, ATP2B3, ATP6V1A,
ATP7A, ATP8A2, ATPAF2, ATXN1, ATXN10, ATXN2, ATXN3, ATXN7, ATXN7L3B, ATXN8, AUH, B9D1, BBS1, BCKDHA, BCKDHB, BCL6, BCS1L, BDNF, BEAN1, BMP15, BPTF, BRCA1, BRD4, BSCL2, BTD,
C19orf12, C4A, C9orf72, CA8, CACNA1A, CACNA1B, CACNA1G, CACNA2D2, CACNB4, CALM1, CALM2, CALM3, CAMKMT, CAMTA1, CAPN1, CASP3, CBLL2, CBLN1, CBLN4, CC2D2A, CCDC141, CCDC28B, CCDC6, CCND1, CCR1,
CDC25C, CDC42, CDH23, CDK1, CDKN1A, CEP104, CEP120, CEP164, CEP290, CEP41, CEP78, CHAT, CHCHD10, CHD2, CHD6, CHD7, CHEK2, CHMP1B, CHP1, CHRNA4, CIB2, CILK1, CISD2, CLCN2, CLN5,
CLN6, CLN8, CLRN1, CLTC, CNKSR2, CNTNAP2, COA6, COA8, COG4, COG5, COG8, COL13A1, COL18A1, COQ2, COQ8A, COX10, COX14, COX15, COX20, COX6B1, COX8A, CP, CPLANE1, CPLX1, CPS1,
CRH, CRK, CRMP1, CSF1R, CSPP1, CSTB, CTBP1, CTC1, CTDP1, CTNNA2, CTSD, CTSF, CUL4B, CWF19L1, CXCL2, CXCR4, CYFIP2, CYP27A1, CYP7B1, DAB1, DAP, DAPK2, DARS2, DBT, DCC,
DCHS1, DCX, DDB2, DDC, DENR, DGUOK, DHDDS, DHFR, DHX30, DKC1, DLAT, DLD, DMXL2, DNAJC19, DNAJC3, DNAJC5, DNASE1L3, DNM1, DNM1L, DNMT1, DOCK3, DPM1, DUSP6, DYRK1A, EBF3,
EBNA1BP2, EDNRB, EEF1A2, EEF2, EGR2, EGR3, EIF2B1, EIF2B2, EIF2B4, EIF2S2, ELOVL4, ELOVL5, ELP1, ENO2, EPB42, EPM2A, EPRS1, ERAP1, ERBB2, ERCC2, ERCC3, ERCC4, ERCC5, ERCC6, ERCC8,
ETHE1, FAM149B1, FAN1, FAS, FASTKD2, FAT2, FAT4, FBXO32, FEZF1, FGF12, FGF14, FGF17, FGF21, FGF8, FGF9, FGFR1, FLRT3, FLVCR1, FMR1, FOXI1, FOXO3, FOXRED1, FRMD4A, FRMPD4, FSHR,
FTL, FUS, FXN, GAA, GABRA1, GABRA4, GABRB1, GABRB2, GABRB3, GABRD, GABRG2, GALT, GAMT, GBA1, GBA2, GBE1, GCA, GCK, GCLC, GFAP, GH1, GJA1, GJB1, GJC2, GLB1,
GLRA1, GLRB, GLRX5, GLUD2, GMPPA, GMPPB, GNAL, GOLGA2, GOSR2, GPHN, GPI, GRAP2, GRB2, GRID2, GRIN2A, GRIN2B, GRIN2D, GRM1, GRM5, GRN, GSN, GSS, HACE1, HARS1, HCN1,
HEPACAM, HESX1, HEXB, HIBCH, HIC1, HK1, HLA-B, HLA-DQA1, HLA-DQB1, HLCS, HMBS, HMGCL, HNRNPH2, HS6ST1, HSD17B4, HSPA4, HSPB1, HSPB2, HSPB3, HSPD1, HTRA1, HTT, HYLS1, IFNG, IFRD1,
IFT140, IFT54, IGFALS, IL10, IL12A, IL17RD, IL23R, IL9, INPP5E, INPP5K, INS, INVS, IQCB1, IREB2, IRF2BPL, ITM2B, ITPR1, KATNIP, KCNA1, KCNA2, KCNA5, KCNA6, KCNB1, KCNC1, KCNC2,
KCNC3, KCND3, KCNJ10, KCNJ11, KCNMA1, KCNN3, KCTD7, KHDRBS1, KIAA0586, KIAA0753, KIF1A, KIF1B, KIF20B, KIF5B, KIF7, KISS1R, KIT, KLHL1, KLLN, KLRC4, KMT2B, KRIT1, L2HGDH, LANCL1, LETM1,
LIG3, LMBRD1, LMNB1, LMNB2, LRPPRC, LY6E, LYRM7, LYST, MAG, MAN2B1, MAP3K20, MAPK1, MAPK14, MAPK8IP3, MARS2, MAST1, MBD5, MCOLN1, MECP2, MECR, MED13L, MEF2B, MEFV, MFSD8, MGLL,
MICOS13, MICU1, MID1, MINDY3, MKS1, MLC1, MME, MPDU1, MPV17, MPZ, MRE11, MRPS22, MSTO1, MT-ATP6, MT-ATP8, MT-CO1, MT-CO2, MT-CO3, MT-CYB, MT-ND1, MT-ND2, MT-ND3, MT-ND4, MT-ND4L, MT-ND5,
MT-ND6, MTCL1, MTO1, MTRFR, MTSS1, MTTP, MUL1, MVK, MYD88, MYO5A, MYO7A, MYO9A, NAGS, NANS, NAXD, NAXE, NBN, NCDN, NDUFA1, NDUFA11, NDUFA6, NDUFAF1, NDUFAF2, NDUFAF3, NDUFAF4,
NDUFAF5, NDUFAF6, NDUFB10, NDUFB11, NDUFB3, NDUFB8, NDUFB9, NDUFS1, NDUFS2, NDUFS3, NDUFS4, NDUFS6, NDUFS7, NDUFS8, NDUFV1, NDUFV2, NECAP1, NELFA, NEU1, NEXMIF, NF2, NFASC, NHLRC1, NKX2-1, NKX6-2,
NLRP2, NLRP3, NOL3, NONO, NOP56, NPC1, NPC2, NPHP1, NPHP3, NPHP4, NPTX2, NPY, NR5A1, NSD2, NSMF, NTRK1, NTRK2, NUBPL, NUFIP2, NUP107, NUP214, NUP93, NUS1, OFD1, OGDH,
OGG1, OPA1, OPA3, OPHN1, OTC, OTUD6B, PAFAH1B1, PAH, PANK1, PANK2, PARN, PARP1, PARS2, PAX6, PCDH15, PCDH19, PCNA, PCYT1A, PDE6D, PDGFB, PDHA1, PDHX, PDX1, PDYN, PDZD7,
PET100, PEX1, PEX10, PEX11B, PEX12, PEX13, PEX14, PEX16, PEX19, PEX2, PEX26, PEX3, PEX5, PEX6, PEX7, PGAP2, PGAP3, PGK1, PGM3, PHYH, PIBF1, PIEZO2, PIGG, PIGL, PIGO,
PIGS, PIGT, PIGV, PIGW, PIGY, PIK3CA, PIK3CB, PIK3CD, PIK3CG, PIK3R5, PINK1, PITRM1, PKN1, PLA2G6, PLD3, PLEKHG4, PLP1, PLS3, PMM2, PMP22, PMPCA, PNKP, PNP, PNPLA6, POLD1,
POLDIP2, POLG, POLR1C, POLR3A, POLR3B, POLR3H, PPP2R2B, PPP3CA, PPT1, PPT2, PRDM8, PRF1, PRICKLE1, PRKCG, PRKN, PRND, PRNP, PROK2, PROKR2, PRPS1, PRRT2, PRUNE2, PRX, PSEN1, PSEN2,
PSMC3IP, PSMD7, PTEN, PTPN22, PTRH2, PTS, PUM1, PVALB, RABEPK, RAD50, RARS1, RARS2, RELN, RFC1, RFT1, RFX3, RGS6, RIPK4, RNASE2, RNASEH1, RNF138, RNF168, RNF170, RNF19A, RNF216,
ROGDI, RORA, RPGRIP1L, RPIA, RPS4X, RPSA, RRM2B, RTEL1, RTN2, RUBCN, S100B, SACS, SAMD9, SAMD9L, SAR1A, SARDH, SARS1, SCARB2, SCN1A, SCN1B, SCN2A, SCN3A, SCN8A, SCN9A, SCO1,
SCO2, SDCCAG8, SDHA, SDHAF1, SDHB, SDHC, SDHD, SEC23B, SEL1L, SEMA3A, SEPSECS, SETX, SEZ6L2, SGCG, SGPL1, SIL1, SLC12A3, SLC12A9, SLC13A3, SLC13A5, SLC16A2, SLC17A5, SLC18A3, SLC19A3, SLC1A2,
SLC1A3, SLC25A1, SLC25A42, SLC25A46, SLC26A4, SLC2A1, SLC30A10, SLC30A9, SLC35A1, SLC39A4, SLC46A1, SLC4A1, SLC52A2, SLC52A3, SLC5A7, SLC6A1, SLC6A19, SLC6A3, SLC6A5, SLC6A8, SLC7A9, SLC9A1, SLC9A6, SLC9C2, SMAD2,
SMARCB1, SMPD1, SNAI2, SNAP25, SNAP29, SNX14, SOD1, SORL1, SOX10, SOX2, SOX4, SPART, SPAST, SPG11, SPG7, SPIDR, SPR, SPRY4, SPTA1, SPTB, SPTBN1, SPTBN2, SQSTM1, SRD5A3, ST3GAL5,
STAT3, STAT4, STN1, STUB1, STX1B, STXBP1, SUCLA2, SUCLG1, SUFU, SUMF1, SUN2, SUOX, SURF1, SYNE1, SYNGAP1, SYNJ1, SYP, SYT1, SYT14, SYT2, SZT2, TACO1, TACR3, TANGO2, TAT,
TBC1D23, TBC1D24, TBCD, TBCE, TBP, TCF20, TCN2, TCTN1, TCTN2, TCTN3, TDP1, TDP2, TELO2, TERT, TGFB1, TGM2, TGM6, TIMM8A, TIMMDC1, TINF2, TK2, TLR4, TMEM107, TMEM126B, TMEM138,
TMEM216, TMEM231, TMEM237, TMEM240, TMEM67, TMEM70, TOMM40, TOP1, TOP2A, TP53, TP53INP2, TP63, TPK1, TPM3, TPO, TPP1, TPRKB, TRAK1, TRAPPC11, TRAPPC6B, TREM2, TREX1, TRH, TRIO, TRPA1,
TRPC1, TRPC3, TSFM, TSHZ1, TTBK2, TTPA, TTR, TUBA1A, TUBB, TUBB2A, TUBB2B, TUBB4A, TWNK, UBA5, UBAC2, UBE3A, UCHL1, UCN, UEVLD, UQCRQ, UROC1, USH1C, USH1G, USH2A, USP14,
UTRN, UTS2, VAMP1, VHL, VLDLR, VPS13A, VPS13D, VRK1, VWA3B, WARS2, WASHC5, WDR11, WDR19, WDR73, WDR81, WFS1, WHRN, WWOX, XPA, XPC, XRCC1, YME1L1, YWHAE, YWHAG, ZFYVE26,
ZFYVE9, ZIC1, ZIC2, ZNF142, ZNF423, ZNF592, ZUP1
